microRNA set: Rps6ka5
Species: Mus musculus
Database: miEAA, miRTarBase mature

microRNAs (1):
mmu-miR-30e-5p
